positive regulation of artery morphogenesis
Bos taurus, Gene Ontology annotations

Any process that activates or increases the frequency, rate or extent of artery morphogenesis.

Identifier: GO:1905653
Synonyms: positive regulation of arterial morphogenesis; positive regulation of arteriogenesis; up regulation of arterial morphogenesis; up regulation of arteriogenesis; up regulation of artery morphogenesis; up-regulation of arterial morphogenesis
Parent terms: is a positive regulation of developmental process; is a regulation of artery morphogenesis
Regulates: positively regulates artery morphogenesis
Aspect: biological process
Evidence codes: IEA electronic annotation

Genes annotated directly (1):
- EDN1 (endothelin 1): involved in, IEA
